Organism: Mus musculus
Source: Gene Ontology annotations
Aspect: biological process
Evidence codes: IMP mutant phenotype

Genes annotated directly (1):
- Fmn2 (formin 2): involved in, IMP PMID:12447394

GO term: homologous chromosome movement towards spindle pole in meiosis I anaphase
The directed movement of homologous chromosomes from the center of the spindle towards the spindle poles, mediated by the shortening of microtubules attached to the chromosomes, during meiosis I anaphase.
Identifier: GO:0051758
Synonyms: meiosis I, homologous chromosome movement towards spindle pole
Parent terms: is a meiotic chromosome movement towards spindle pole; part of homologous chromosome segregation
